Anal canal squamous carcinoma
Homo sapiens, Human Phenotype Ontology gene annotations

Identifier: HP:0006763
Parent terms: is a Anal canal neoplasm

Genes with this phenotype in their diseases (1):
- DOCK8 (dedicator of cytokinesis 8): Combined immunodeficiency due to DOCK8 deficiency (ORPHA:217390, occasional)
